GO term: cellular response to carbon dioxide
Species: Macaca mulatta
Database: Gene Ontology annotations
Description: Any process that results in a change in state or activity of a cell (in terms of movement, secretion, enzyme production, gene expression, etc.) as a result of a carbon dioxide (CO2) stimulus.
Identifier: GO:0071244
Parent terms: is a response to carbon dioxide; is a cellular response to oxygen-containing compound
Aspect: biological process
Evidence codes: IBA biological aspect of ancestor; IEA electronic annotation

Genes annotated directly (2):
- ADCY10 (adenylate cyclase 10): involved in, IBA; IEA
- LOC719662 (adenylate cyclase type 10): involved in, IBA
